Organism: Homo sapiens
Source: Gene Ontology annotations
Aspect: biological process
Evidence codes: IDA direct assay; IMP mutant phenotype; ISS sequence or structural similarity

Genes annotated directly (4):
- AFF2 (ALF transcription elongation factor 2): acts upstream of or within, IMP PMID:23562910
- USP50 (ubiquitin specific peptidase 50): acts upstream of or within, IMP PMID:28094437
- DYRK3 (dual specificity tyrosine phosphorylation regulated kinase 3): involved in, IDA PMID:29973724
- SRPK2 (SRSF protein kinase 2): involved in, ISS

GO term: nuclear speck organization
A process that is carried out at the cellular level which results in the assembly, arrangement of constituent parts, or disassembly of nuclear specks, a class of nuclear body in which splicing factors are localized.
Identifier: GO:0035063
Synonyms: nuclear speck organisation; nuclear speckle organization
Parent terms: is a nuclear body organization
